Factor: Pcl (Polycomblike)
Species: Drosophila melanogaster
Database: ChIP-Atlas target genes
Method: ChIP-seq peaks within 1 kb of the transcription start site, averaged over public experiments; at most 1,000 genes are listed

Genes ranked by mean peak score (538):
ORY, CG17698, otp, abd-A, eyg, Dfd, Vsx2, lbe, oc, cad, ap, Vsx1, bi, pnr, ems, mid, lab, Sox21b, vg, Ptx1, exex, cnc, Lim1, caup, toy,
unc-4, grn, TER94, lbl, wg, btd, H15, slp1, Doc3, zfh1, Doc2, tup, Dr, inv, opa, E5, Doc1, Optix, pb, D, prd, en, C15, B-H1, L,
unpg, dac, OdsH, HGTX, noc, Gsc, gsb, eve, sens-2, Scr, B-H2, trh, scro, ey, Dll, tin, salm, Drgx, Abd-B, Der-1, mab-21, nub, mirr, SoxN, Sp1,
disco, Su(z)2, Lmx1a, tey, Lim3, erm, dar1, vvl, srp, svp, drm, bab2, pnt, twi, byn, disco-r, eya, alpha-Man-IIb, scramb1, odd, retn, pdm2, al, CG11085, croc,
ss, knrl, sob, so, Psc, ara, Hsp70Ba, bs, CG12581, elB, slp2, mod(mdg4), sr, Rubicon, CG13891, hth, fd96Cb, pdm3, salr, dpr16, ph-d, ben, Sox102F, fkh, Sox21a,
hbn, hh, dve, peb, Gad1, CG14989, tsh, Edg84A, Awh, kn, His3:CG33830, His3:CG33827, His3:CG33824, His3:CG33821, His3:CG33818, grh, CG32532, AhcyL2, bin, His4:CG33909, His4:CG33905, His4:CG33903, His4:CG33901, His4:CG33889, His4:CG33887,
His4:CG33885, His4:CG33883, His4:CG31611, His3:CG33866, His3:CG33863, His3:CG33860, His3:CG33857, His3:CG33854, His3:CG33851, His3:CG33848, His3:CG33845, His3:CG33842, His3:CG33839, His3:CG33836, His3:CG33833, His3:CG33815, His3:CG33812, His3:CG33809, His3:CG33806, His3:CG33803, His3:CG31613, Six4, ph-p, Poxn, KP78b,
KP78a, fd59A, CG11629, gsb-n, Hsp70Bc, run, esg, His4:CG33899, His4:CG33897, His4:CG33895, His4:CG33893, His4:CG33891, lms, alphaTub84B, Tailor, CG4328, CG8160, tio, hkb, lz, bnl, tara, hb, Hsp70Bbb, TfAP-2,
D2hgdh, CG4766, Hsp70Bb, dco, Ir48b, Poxm, Nost, repo, gt, CG11444, dsf, fd102C, slou, pHCl-1, rdgA, CG43255, Hmx, ham, gl, CrebB, Cp38, CG9689, tai, c11.1, Gadd45,
Muc26B, Hr51, fz4, H2.0, CG13996, Ubx, org-1, slgA, His2B:CG33908, His2B:CG33906, His2B:CG33900, His2B:CG33888, His2B:CG33886, His2B:CG33884, His2B:CG33880, His2B:CG33878, His2B:CG33870, lncRNA:CR46499, corto, mts, SteXh:CG42398, Rack1, CheA56a, CG30122, upd2,
His2B:CG33876, His2B:CG33874, His2B:CG33872, His2A:CG33859, His2A:CG33856, His2A:CG33853, ush, Rfx, rn, Cph, dmrt99B, Rac2, Bx, tna, cpo, Sema1a, dhd, TrxT, CG4198, dysf, CG42741, E(spl)m3-HLH, His4:CG33869, CG11068, rib,
scyl, ptc, CG9016, His4:CG33881, His4:CG33879, His4:CG33877, fng, His4:CG33875, His4:CG33873, His4:CG33871, skl, His2B:CG33882, His2A:CG33865, His2A:CG33862, His2A:CG33850, His2A:CG33847, His2A:CG33844, His2A:CG33841, His2A:CG33838, His2A:CG33835, His2A:CG33832, bap, CG42673, wit, IP3K1,
msi, unc-5, Ets65A, Pka-R2, CG4174, CG13380, CG15317, Spag1, rau, His2B:CG33910, His2B:CG33902, w, Glyp, CG1142, Pp1-Y1, CG9876, Moe, l(3)L1231, Dbx, CG3505, Toll-7, GATAe, apt, dpp, CG12290,
sowah, fz, CG15269, CG13287, IntS6, Rtel1, CG3164, Nedd4, Hr38, tj, tud, CG42788, CG30389, CG9003, CG34228, Rx, CG32795, eIF3g1, fne, scny, mtgo, Trl, Pits, Sox14, osa,
CG46398, CG43711, tmod, fray, Pgk, CG7694, Bacc, mam, jing, mRpL30, Thor, HLH4C, Dpit47, Adf1, zfh2, lola, eg, CG3894, CG18063, CG12848, Pdk1, lace, Traf4, mys, larp,
fs(1)h, Fer1, klu, px, mael, MFS9, trbl, cu, bru3, Fbl6, CG4496, CG1628, mor, dsx, comm, Hel89B, shep, nerfin-2, mtd, elav, NK7.1, CG9932, CG8490, CG31698, CG15404,
gcm, ato, His2B:CG33904, His2B:CG33898, His2B:CG33896, His2B:CG33894, His2B:CG33892, His2B:CG33890, His2A:CG33808, kek4, CG14326, CG14324, cona, CG14309, rpr, pes, Rm62, Ppcs, CG44227, Mnr, ATP8A, tkv, ct, sv, emc,
Fkbp14, smal, ro, T48, Hsp83, CG14965, soti, Cyp6a14, HmgZ, vnd, tutl, gish, Meltrin, GstE12, CG9289, olf413, kni, Gnpnat, sim, Sesn, CG46429, Maf1, CG42249, Reph, ITP,
fal, Hsp26, CG12679, wor, sty, brk, CycE, 18w, chrb, CG15357, ab, Eip78C, CG11145, rho, kay, Tl, wech, Fancm, ind, His2B:CG33868, shot, noi, bru2, Vha26, CG10600,
CG33229, ASPP, rdx, Ten-m, dikar, Sirt1, Ntan1, DnaJ-H, CG31275, CG3036, tei, Ip6k, Act5C, mub, mbl, gcm2, beat-IIa, CG17493, mtTFB1, Ccdc56, CG11658, spi, CrebA, mip40, Tab2,
Shrm, CG34367, COX7AL2, GstD1, CG31279, Fntb, mura, mlt, grim, RnpS1, CG8036, CG31493, tou, Syt7, Rad23, Pdcd4, Kr, mAChR-A, pros, Ppa, His2B:CG17949, His1:CG33864, His1:CG33849, His1:CG33846, His1:CG33843,
His1:CG33840, His1:CG33837, His1:CG33801, Mdh2, CG7168, AttD, Scsalpha2, Dys, Ssdp, CG7985, Parp1, how, Lime
